Organism: Homo sapiens
Source: Enrichr library ARCHS4 IDG Coexp
Set type: genes whose expression correlates most with the named gene across public RNA-seq samples
Resource: http://amp.pharm.mssm.edu/archs4

Genes (299):
MAGEA10 FAM74A4 PPP5D1P AC005154.7 BDH1 GPR82 FTLP3 SLC52A1 PDZD7 MYCBPAP RHD ZNF716 FUT1 PDE4C AGMAT SLC25A32 PAAF1 LETM2 C2orf81 SPC25 LCN15 TCTN2 PGBD4 NIM1K ZNF157
INGX SPACA6 LRRC57 GFOD2 RP11-809N15.3 CRPPA RP11-15G8.1 FER1L5 YWHAQP5 CTD-3214H19.4 ZNF791 EFCAB11 MGC2752 ADAMTS4 RP4-701O16.5 STOML1 ZNF385C HSCB SPRYD4 CHMP2A GEMIN6 ZNF674 FRMPD3 ZBTB3 MITD1
ATP5MG NICN1 TMEM105 DCUN1D2 AL928654.7 DISP2 FBXL20 TMEM116 AC111200.2 ZNF844 CRACR2A LGSN RP11-364B6.2 RP1-191J18.65 GRM6 HAX1 SMARCE1P2 ZNF556 METTL21A DYDC1 CCDC122 KCNA7 PEX26 TOR1A SPAAR
PKD1L2 ZBTB8B RP11-1016B18.1 RILPL1 C5AR2 RPL5P29 TCF23 IFT22 ZNF774 ATP1A4 ZNF347 IL12RB1 RP1-34L19.1 AP006285.1 ZNF891 ZNF506 SHC1P2 LRRC49 ZNF283 BCL2L15 SRARP KIN SERF1A ZNF969P ZNF713
DNPH1 RP11-252A24.2 NEK5 TMPRSS11BNL GTF2IP11 CFAP97D1 ZNF99 INSC FOXL2NB RP11-2I17.1 MED13P1 MRPS17P1 LRRC36 GUSBP5 PTH2R TPTE2P2 HAUS3 ZNF793 MPV17L CCDC30 XPNPEP3 RP11-74M13.4 PCDHGA5 TLCD2 ORC6
OLA1P2 NEK8 C4orf36 IGHVII-30-43 NDUFV3 FBXL18 HCAR1 SLC26A8 CATSPER2 TFAP4 RP11-77H9.1 PTRH1 OLA1P3 RP13-130D24.1 MCF2L2 RP11-624J6.2 FAM221A RP11-339B9.1 IHO1 CTD-2026D20.3 LRMDA RPL32P3 VENTXP4 SH2D6 FBXO48
TMEM266 WDR73 CDKL5 ARL5C ASB18 GABPB2 AMD1P4 ABRAXAS1 WDR93 COL28A1 ACBD7 TMEM134 AC110926.4 PDE11A AP4S1 ORC4 MAS1 AAMDC USHBP1 LYPD5 RHBG AP005901.1 NPFFR1 SLC9A4 MORN3
CATSPERG ZC3H10 MAPKAPK5 C1orf167 DBT KB-1980E6.2 PCDH11Y RP11-680E19.1 SYNE4 TMEM192 DHODH MANSC1 F2RL3 NUDCD2 CHST12 RP11-286N22.8 RP11-586D19.1 ZBTB8A HYKK NKAP HSPE1P10 OR7D2 HERC2P8 AC010287.1 SLC35E3
IZUMO2 NMNAT1 ZNHIT3 CRYBB2P1 TCEANC2 PCDHGA6 C9orf85 ZNF688 P2RX5-TAX1BP3 CEACAM22P SHOX TSLIG3C CMB9-22P13.1 ZNF665 FAM177A1 SLC25A16 KCNG4 PTGDR GTF2IRD2 DOCK8-AS1 CLN3 AC156455.2 RPS6KA5 AL354828.2 ZNF785
RP11-307A17.2 SPATA6L BNIP3P28 MTFMT RP11-270M14.1 CTC-543D15.1 AP1S3 ZNF726 IAH1 LINC02210 ADGRD2 CYP17A1 SGK3 AL132640.1 ZNF527 RP11-566K19.12 MTCO1P25 ACOT11 CCNB3P1 CTC-479C5.12 TVP23C CTD-3105H18.14 GOSR1 RP11-58E21.1 CTD-2521M24.4
ZXDC SLC13A4 RP11-570L14.1 GLB1L3 CTB-134H23.3 RP11-788M5.3 CFAP74 PRKN ZNF445 RP11-365F18.1 RNF222 RP11-551L14.4 ALG14 NRDE2 PLA2G2C RAET1E PTGES3L FRMPD1 ZSWIM7 AP4M1 KRABD4 DMAC2L KLHL33 SLC30A2 CATSPERB
ATG10 SIGLEC11 ING5 NUGGC AP006285.2 CHRNB3 SNRNP35 KIF6 GP5 ZBTB25 RAD51D C2orf92 KIR3DX1 AC009967.3 ZNF26 YIPF4 HERC2P5 TMEM213 MRLN TRIM72 CA5A TRIM73 WTIP RP5-1000K24.2

Gene set: PKD2L2 IDG ionchannel ARCHS4 coexpression
